Organism: Caenorhabditis elegans
Source: Gene Ontology annotations
Aspect: biological process
Evidence codes: IBA biological aspect of ancestor; IEA electronic annotation; IMP mutant phenotype

Genes annotated directly (8):
- allo-1 (Allophagy receptor allo-1): involved in, IMP PMID:29255173
- atg-5 (Autophagy-related protein 5): involved in, IMP PMID:24185444
- cisd-1 (CDGSH iron-sulfur domain-containing protein 2 homologue;Iron-binding zinc finger CDGSH type domain-containing protein): involved in, IEA
- hlh-30 (Helix-loop-helix protein 30): involved in, IMP PMID:23925298
- ikke-1 (Inhibitor of nuclear factor kappa-B kinase epsilon subunit homolog 1): involved in, IMP PMID:29255173
- pcm-1 (Protein-L-isoaspartate O-methyltransferase): involved in, IMP PMID:17187774
- unc-51 (Serine/threonine-protein kinase unc-51): involved in, IEA; IBA
- Y50D4A.4 (Mic1 domain-containing protein): involved in, IEA; IBA

Genes annotated directly: involved in, IBA (4):
T07F12.4, Y105C5A.24, alfa-1, wac-1.1

Further genes annotated to more specific terms (39):
let-363, atg-18, lgg-2, F54B8.4, ctsa-4.1, nprl-3, lgg-1, smg-1, epg-5, atg-2, mtm-9, ctsa-4.2, rbg-1, gop-1, epg-4, gba-3, sesn-1, laat-1, lipl-4, ctsa-3.1, pha-4, gba-4, hsf-1, atg-7, aak-2,
rsks-1, epg-2, gba-1, mel-26, aak-1, mtm-3, ragc-1, epg-3, raga-1, epg-8, dap-1, tct-1, gba-2, epg-7

GO term: regulation of autophagy
Any process that modulates the frequency, rate or extent of autophagy. Autophagy is the process in which cells digest parts of their own cytoplasm.
Identifier: GO:0010506
Parent terms: is a regulation of catabolic process
Regulates: regulates autophagy
Child terms with annotated genes: negative regulation of autophagy (16); positive regulation of autophagy (19); regulation of macroautophagy (23); regulation of chaperone-mediated autophagy (3)
